# RPS6KA2-IT1

Organism: Homo sapiens
Source: Enrichr library lncHUB lncRNA Co-Expression
Set type: genes whose expression correlates most with the named gene across public RNA-seq samples
Resource: https://amp.pharm.mssm.edu/lnchub/

Genes (100):
- ABI2 (abl interactor 2)
- ADGRF5 (adhesion G protein-coupled receptor F5)
- AFDN (afadin, adherens junction formation factor)
- AKAP13 (A-kinase anchoring protein 13)
- ANKRD44 (ankyrin repeat domain 44)
- ANKRD61 (ankyrin repeat domain 61)
- ARRDC4 (arrestin domain containing 4)
- ASH1L (ASH1 like histone lysine methyltransferase)
- ATAD2B (ATPase family AAA domain containing 2B)
- ATP11A (ATPase phospholipid transporting 11A)
- ATXN1 (ataxin 1)
- BLTP3A (bridge-like lipid transfer protein family member 3A)
- BTBD9 (BTB domain containing 9)
- C1orf116 (chromosome 1 open reading frame 116)
- CATSPERT (catsper channel auxiliary subunit tau)
- CCNJL (cyclin J like)
- CD47 (CD47 molecule)
- CDKL2 (cyclin dependent kinase like 2)
- CHD2 (chromodomain helicase DNA binding protein 2)
- CHML (CHM like Rab escort protein)
- CIT (citron rho-interacting serine/threonine kinase)
- CPLANE1 (ciliogenesis and planar polarity effector complex subunit 1)
- DPY19L1 (dpy-19 like C-mannosyltransferase 1)
- EDEM1 (ER degradation enhancing alpha-mannosidase like protein 1)
- EPC2 (enhancer of polycomb 2)
- ESYT3 (extended synaptotagmin 3)
- EYS (EGF-like photoreceptor maintenance factor)
- GDAP2 (ganglioside induced differentiation associated protein 2)
- HOOK3 (hook microtubule tethering protein 3)
- HOPX (HOP homeobox)
- ICAM1 (intercellular adhesion molecule 1)
- IGF2R (insulin like growth factor 2 receptor)
- KCNQ3 (potassium voltage-gated channel subfamily Q member 3)
- KMT2C (lysine methyltransferase 2C)
- LGSN (lengsin, lens protein with glutamine synthetase domain)
- LIMCH1 (LIM and calponin homology domains 1)
- LPCAT1 (lysophosphatidylcholine acyltransferase 1)
- MACF1 (microtubule actin crosslinking factor 1)
- MALL (mal, T cell differentiation protein like)
- MBD5 (methyl-CpG binding domain protein 5)
- MBIP (MAP3K12 binding inhibitory protein 1)
- NAPSA (napsin A aspartic peptidase)
- NDNF (neuron derived neurotrophic factor)
- NEDD9 (neural precursor cell expressed, developmentally down-regulated 9)
- NKX2-1 (NK2 homeobox 1)
- NOTCH2NLA (notch 2 N-terminal like A)
- NUP210L (nucleoporin 210 like)
- OCLM
- PDE4D (phosphodiesterase 4D)
- PIGA (phosphatidylinositol glycan anchor biosynthesis class A)
- PIP5KL1 (phosphatidylinositol-4-phosphate 5-kinase like 1)
- PLS3 (plastin 3)
- POU5F2 (POU domain class 5, transcription factor 2)
- PTPRE (protein tyrosine phosphatase receptor type E)
- RALGAPA1 (Ral GTPase activating protein catalytic subunit alpha 1)
- RAPH1 (Ras association (RalGDS/AF-6) and pleckstrin homology domains 1)
- RGPD5 (RANBP2 like and GRIP domain containing 5)
- RGPD6 (RANBP2 like and GRIP domain containing 6)
- RGPD8 (RANBP2 like and GRIP domain containing 8)
- RGS17 (regulator of G protein signaling 17)
- RHOBTB2 (Rho related BTB domain containing 2)
- RNF145 (ring finger protein 145)
- ROS1 (ROS proto-oncogene 1, receptor tyrosine kinase)
- RPS6KA2 (ribosomal protein S6 kinase A2)
- SFT2D1 (SFT2 domain containing 1)
- SFTA2 (surfactant associated 2)
- SFTA3 (surfactant associated 3)
- SFTPB (surfactant protein B)
- SLC16A14 (solute carrier family 16 member 14)
- SLC22A31 (solute carrier family 22 member 31)
- SLC34A2 (solute carrier family 34 member 2)
- SMPDL3B (sphingomyelin phosphodiesterase acid like 3B)
- SMURF2 (SMAD specific E3 ubiquitin protein ligase 2)
- SNX30 (sorting nexin family member 30)
- SPATA31G1 (SPATA31 subfamily G member 1)
- SPDYE5 (speedy/RINGO cell cycle regulator family member E5)
- TAS2R13 (taste 2 receptor member 13)
- TAS2R19 (taste 2 receptor member 19)
- TAS2R20 (taste 2 receptor member 20)
- TAS2R30 (taste 2 receptor member 30)
- TAS2R31 (taste 2 receptor member 31)
- TAS2R50 (taste 2 receptor member 50)
- TBCEL (tubulin folding cofactor E like)
- TCIM (transcriptional and immune response regulator)
- TMEM125 (transmembrane protein 125)
- TREM1 (triggering receptor expressed on myeloid cells 1)
- TRIO (trio Rho guanine nucleotide exchange factor)
- VPS13C (vacuolar protein sorting 13 homolog C)
- WSB1 (WD repeat and SOCS box containing 1)
- XAGE1A (X antigen family member 1A)
- XAGE1B (X antigen family member 1B)
- XKRX (XK related X-linked)
- XPR1 (xenotropic and polytropic retrovirus receptor 1)
- ZBED6 (zinc finger BED-type containing 6)
- ZDHHC21 (zDHHC palmitoyltransferase 21)
- ZNF281 (zinc finger protein 281)
- ZNF532 (zinc finger protein 532)
- ZNF678 (zinc finger protein 678)
- ZNF710 (zinc finger protein 710)
- ZSCAN23 (zinc finger and SCAN domain containing 23)
